Organism: Homo sapiens
Source: Enrichr library Orphanet Augmented 2021
Set type: genes associated with a disease
Resource: http://www.orphadata.org/

Genes (101):
- ALOXE3 (arachidonate epidermal lipoxygenase 3)
- EPHB3 (EPH receptor B3)
- CDSN (corneodesmosin)
- HR (HR lysine demethylase and nuclear receptor corepressor)
- KRTDAP (keratinocyte differentiation associated protein)
- RHOV (ras homolog family member V)
- KRT17 (keratin 17)
- TUFT1 (tuftelin 1)
- TMEM54 (transmembrane protein 54)
- EPN3 (epsin 3)
- HOXC13 (homeobox C13)
- KLK8 (kallikrein related peptidase 8)
- FAM25A (family with sequence similarity 25 member A)
- GRB7 (growth factor receptor bound protein 7)
- SIX2 (SIX homeobox 2)
- NHSL3 (NHS like 3)
- SFN (stratifin)
- SDC1 (syndecan 1)
- TEAD4 (TEA domain transcription factor 4)
- CRABP2 (cellular retinoic acid binding protein 2)
- ATP6V1B1 (ATPase H+ transporting V1 subunit B1)
- IRX3 (iroquois homeobox 3)
- CDH3 (cadherin 3)
- LRRC8E (leucine rich repeat containing 8 VRAC subunit E)
- RHBDF1 (rhomboid 5 homolog 1)
- DSP (desmoplakin)
- KRT14 (keratin 14)
- SACK1B (scaffolding CK1 anchoring protein B)
- TFAP2C (transcription factor AP-2 gamma)
- PKP1 (plakophilin 1)
- ABCA12 (ATP binding cassette subfamily A member 12)
- KRT16 (keratin 16)
- FOXN1 (forkhead box N1)
- NTF4 (neurotrophin 4)
- OVOL1 (ovo like transcriptional repressor 1)
- TRIM29 (tripartite motif containing 29)
- AJUBA (ajuba LIM protein)
- IRX2 (iroquois homeobox 2)
- PPP1R13L (protein phosphatase 1 regulatory subunit 13 like)
- SLURP1 (secreted LY6/PLAUR domain containing 1)
- CCNO (cyclin O)
- EPS8L1 (EPS8 signaling adaptor L1)
- LYPD3 (LY6/PLAUR domain containing 3)
- PERP (p53 apoptosis effector related to PMP22)
- DLX4 (distal-less homeobox 4)
- CD276 (CD276 molecule)
- CYSRT1 (cysteine rich tail 1)
- SEMA3F (semaphorin 3F)
- TEAD3 (TEA domain transcription factor 3)
- SBSN (suprabasin)
- NECTIN4 (nectin cell adhesion molecule 4)
- DMKN (dermokine)
- ESRP1 (epithelial splicing regulatory protein 1)
- CALML5 (calmodulin like 5)
- SULT2B1 (sulfotransferase family 2B member 1)
- IRX5 (iroquois homeobox 5)
- HOXC10 (homeobox C10)
- KAZALD1 (Kazal type serine peptidase inhibitor domain 1)
- IRX4 (iroquois homeobox 4)
- PKP3 (plakophilin 3)
- MSX2 (msh homeobox 2)
- TFAP2A (transcription factor AP-2 alpha)
- IVL (involucrin)
- CLCA2 (chloride channel accessory 2)
- ALDH3B2 (aldehyde dehydrogenase 3 family member B2)
- KLK5 (kallikrein related peptidase 5)
- TPBG (trophoblast glycoprotein)
- ARHGEF16 (Rho guanine nucleotide exchange factor 16)
- KLRG2 (killer cell lectin like receptor G2)
- PPIC (peptidylprolyl isomerase C)
- CLDN4 (claudin 4)
- PTPRU (protein tyrosine phosphatase receptor type U)
- KRT9 (keratin 9)
- IRX2-DT (IRX2 divergent transcript)
- HOXC6 (homeobox C6)
- GRHL1 (grainyhead like transcription factor 1)
- OSR2 (odd-skipped related transciption factor 2)
- TENT5B (terminal nucleotidyltransferase 5B)
- DLX5 (distal-less homeobox 5)
- EMP2 (epithelial membrane protein 2)
- RIPK4 (receptor interacting serine/threonine kinase 4)
- RBBP8NL (RBBP8 N-terminal like)
- GRHL3 (grainyhead like transcription factor 3)
- LY6D (lymphocyte antigen 6 family member D)
- SACK1H (scaffolding CK1 anchoring protein H)
- TACSTD2 (tumor associated calcium signal transducer 2)
- S100A14 (S100 calcium binding protein A14)
- HOXC11 (homeobox C11)
- OVOL2 (ovo like zinc finger 2)
- LYPD6B (LY6/PLAUR domain containing 6B)
- SERTAD4 (SERTA domain containing 4)
- WNT7B (Wnt family member 7B)
- PACSIN3 (protein kinase C and casein kinase substrate in neurons 3)
- RHOD (ras homolog family member D)
- IGSF3 (immunoglobulin superfamily member 3)
- CNFN (cornifelin)
- SP6 (Sp6 transcription factor)
- TINCR (TINCR ubiquitin domain containing)
- DLX3 (distal-less homeobox 3)
- ADGRF4 (adhesion G protein-coupled receptor F4)
- KRT80 (keratin 80)

Gene set: Tricho-dento-osseous syndrome ORPHA:3352
